Disease: intestinal pseudo-obstruction
Species: Rattus norvegicus
Database: Alliance of Genome Resources disease annotations
Description: A colonic disease that is characterized by bowel obstruction resulting from impairment of the muscle contractions that move food through the digestive tract.
Identifier: DOID:0080072
Synonyms: chronic idiopathic intestinal pseudo-obstruction; chronic intestinal pseudo-obstruction; chronic intestinal pseudoobstruction; deficiency of argyrophil myenteric plexus; enteric neuropathy; familial visceral neuropathy, autosomal recessive
Parent terms: is a colonic disease; is a ileus; is a nervous system disease
Child terms with annotated genes: chronic atrial and intestinal dysrhythmia (1); megacystis-microcolon-intestinal hypoperistalsis syndrome (6); mitochondrial DNA depletion syndrome 8A (1); neuronal intestinal dysplasia type A (1); X-linked chronic idiopathic intestinal pseudo-obstruction (1); Familial Visceral Myopathy (6)
Evidence codes: IEA electronic annotation

Associated genes (5):
- Myh11 (myosin heavy chain 11): implicated via orthology, IEA based on MYH11 (Hsa)
- Nup35 (nucleoporin 35): implicated via orthology, IEA based on Nup35 (Mmu)
- Pten (phosphatase and tensin homolog): implicated via orthology, IEA based on Pten (Mmu)
- Spry2 (sprouty RTK signaling antagonist 2): implicated via orthology, IEA based on Spry2 (Mmu)
- Tlx2 (T-cell leukemia homeobox 2): implicated via orthology, IEA based on Tlx2 (Mmu)

Further genes annotated to more specific terms (9):
Actg2, Chrm3, Erbb3, Flna, Lmod1, Myl9, Mylk, Rrm2b, Sgo1
